microRNA set: Col1a1
Species: Rattus norvegicus
Database: miEAA, miRTarBase mature

microRNAs (1):
- rno-miR-29b-3p
